Organism: Homo sapiens
Source: Enrichr library Rare Diseases GeneRIF Gene Lists
Set type: genes associated with a disease
Resource: https://www.ncbi.nlm.nih.gov/gene/about-generif

Genes (12):
- FBXO7 (F-box protein 7)
- BBS1 (Bardet-Biedl syndrome 1)
- BDNF (brain derived neurotrophic factor)
- TOR1A (torsin family 1 member A)
- ATP13A2 (ATPase cation transporting 13A2)
- PARK7 (Parkinsonism associated deglycase)
- DRD5 (dopamine receptor D5)
- ANO3 (anoctamin 3)
- THAP1 (THAP domain containing 1)
- PLA2G6 (phospholipase A2 group VI)
- SNCA (synuclein alpha)
- TIMM8A (translocase of inner mitochondrial membrane 8A)

Gene list: Blepharospasm
